Organism: Homo sapiens
Source: miEAA, NPInter mature

microRNAs (54):
- hsa-miR-103a-2-5p
- hsa-miR-106a-3p
- hsa-miR-1207-3p
- hsa-miR-1246
- hsa-miR-125a-3p
- hsa-miR-125b-1-3p
- hsa-miR-1291
- hsa-miR-130a-3p
- hsa-miR-130b-3p
- hsa-miR-1323
- hsa-miR-152-3p
- hsa-miR-155-3p
- hsa-miR-183-3p
- hsa-miR-1911-3p
- hsa-miR-194-5p
- hsa-miR-200b-3p
- hsa-miR-200c-3p
- hsa-miR-214-3p
- hsa-miR-221-3p
- hsa-miR-301a-3p
- hsa-miR-301b-3p
- hsa-miR-3074-3p
- hsa-miR-30b-3p
- hsa-miR-3134
- hsa-miR-3163
- hsa-miR-3187-3p
- hsa-miR-362-5p
- hsa-miR-365a-3p
- hsa-miR-3666
- hsa-miR-4274
- hsa-miR-4282
- hsa-miR-429
- hsa-miR-4295
- hsa-miR-4308
- hsa-miR-4319
- hsa-miR-4325
- hsa-miR-454-3p
- hsa-miR-500b-5p
- hsa-miR-505-3p
- hsa-miR-544b
- hsa-miR-545-3p
- hsa-miR-548c-3p
- hsa-miR-548o-3p
- hsa-miR-548u
- hsa-miR-551a
- hsa-miR-551b-3p
- hsa-miR-587
- hsa-miR-6088
- hsa-miR-759
- hsa-miR-761
- hsa-miR-764
- hsa-miR-877-3p
- hsa-miR-888-3p
- hsa-miR-9-3p

microRNA set: NEO1
